# developmental and epileptic encephalopathy 45

Organism: Xenopus laevis
Source: Alliance of Genome Resources disease annotations
Evidence codes: IEA electronic annotation

A developmental and epileptic encephalopathy characterized by onset in the first year of life of seizures, global developmental delay, severely impaired intellectual development, hypotonia, and other persistent neurologic deficits that has material basis in heterozygous mutation in the GABRB1 gene on chromosome 4p13.

Associated genes (2):
- gabrb1.L (gamma-aminobutyric acid (GABA) A receptor, beta 1 L homeolog): implicated via orthology, IEA based on GABRB1 (Hsa)
- gabrb1.S (gamma-aminobutyric acid (GABA) A receptor, beta 1 S homeolog): implicated via orthology, IEA based on GABRB1 (Hsa)

Identifier: DOID:0080428
Synonyms: DEE45; early infantile epileptic encephalopathy 45; EIEE45
Parent terms: is a early infantile epileptic encephalopathy; is a autosomal dominant disease; is a developmental and epileptic encephalopathy
